# DNA2 (DNA replication helicase/nuclease 2)

Organism: Homo sapiens
Source: ChIP-Atlas target genes
Method: ChIP-seq peaks within 1 kb of the transcription start site, averaged over public experiments; at most 1,000 genes are listed

Genes ranked by mean peak score (20):
MTRNR2L2 WDR74 MTRNR2L8 RGPD2 RGPD1 SIRT4 POLDIP3 C12orf57 USP17L5 USP17L30 USP17L29 USP17L28 USP17L27 USP17L26 USP17L25 USP17L24 MTRNR2L9 ERRFI1 TTI2 TRIB1
